# Becker muscular dystrophy

Organism: Caenorhabditis elegans
Source: Alliance of Genome Resources disease annotations
Evidence codes: IEA electronic annotation

A muscular dystrophy that involves slowly worsening muscle weakness of the legs and pelvis, and has material basis in X-linked recessive inheritance of mutation in the dystrophin gene on chromosome Xp21.

Associated genes (1):
- dys-1 (Dystrophin;Dystrophin-1): implicated via orthology, IEA based on DMD (Hsa), Dmd (Mmu)

Identifier: DOID:9883
Synonyms: Becker's muscular dystrophy; benign congenital myopathy; benign pseudohypertrophic muscular dystrophy; BMD; muscular dystrophy, Becker type; pseudohypertrophic progressive muscular dystrophy, Becker type
Parent terms: is a muscular dystrophy
